Abnormal Cell Morphology MP:0000358
Mus musculus, Enrichr library MGI Mammalian Phenotype Level 4 2024

Set type: genes associated with a phenotype
Resource: http://www.informatics.jax.org/

Genes (73):
Arhgap1, Arpc3, Arsb, Atat1, Atp2c1, Atp7a, Aurkb, Bcar1, Braf, Btrc, Cav1, Cc2d1a, Ccp110, Cd44, Cep120, Cep57, Cfap157, Clip2, Col10a1, Col1a1, Cttn, Ddit4, Dkc1, Extl2, Fkbp10,
Flot2, Gan, Gcn1, Gla, Gnptab, Gpx1, Gusb, Hmbox1, Intu, Itsn1, Katnb1, KIAA0586, Mia3, Mks1, Mtss1, Mtus1, Nckipsd, Pfn1, Pikfyve, Plec, Ppp1r13l, Prkar1a, Prkci, Ptk2, Rasl10b,
Rhoc, Rnaseh2b, Rps6, Sgsh, Shc1, Slc17a5, Smad1, Spart, Ston1, Stxbp2, Sulf1, Sulf2, Tdrd6, Tmem127, Trip11, Trp53inp1, Tyr, Usp10, Vim, Vps25, Blm, Ybx1, Zyx
